GO term: catecholamine catabolic process
Species: Canis lupus familiaris
Database: Gene Ontology annotations
Description: The chemical reactions and pathways resulting in the breakdown of any of a group of physiologically important biogenic amines that possess a catechol (3,4-dihydroxyphenyl) nucleus and are derivatives of 3,4-dihydroxyphenylethylamine.
Identifier: GO:0042424
Synonyms: catecholamine breakdown; catecholamine catabolism; catecholamine degradation
Parent terms: is a catecholamine metabolic process; is a catechol-containing compound catabolic process; is a biogenic amine catabolic process
Child terms with annotated genes: dopamine catabolic process (4)
Aspect: biological process
Evidence codes: IBA biological aspect of ancestor; IEA electronic annotation

Genes annotated directly (2):
- COMT (catechol-O-methyltransferase): involved in, IEA
- TOMT: involved in, IBA; IEA

Further genes annotated to more specific terms (4):
DBH, MOXD1, MOXD2, SULT1A1
